Set: NFKBIB
Species: Homo sapiens
Database: Harmonizome dataset NURSA Protein-Protein Interactions
Description: nuclear factor of kappa light polypeptide gene enhancer in B-cells inhibitor, beta. The protein encoded by this gene belongs to the NF-kappa-B inhibitor family, which inhibit NF-kappa-B by complexing with, and trapping it in the cytoplasm. Phosphorylation of serine residues on these proteins by kinases marks them for destruction via the ubiquitination pathway, thereby allowing activation of the NF-kappa-B, which translocates to the nucleus to function as a transcription factor. Alternatively spliced transcript variants have been found for this gene.[provided by RefSeq, Jul 2011] (NCBI Entrez Gene Database, 4793)
Link: http://www.ncbi.nlm.nih.gov/gene/4793
Set type: interacting protein
Association: protein-protein associations by co-occurrence of proteins in complexes recovered using IP-MS
Measurement: protein complex by immuno-precipitation followed by mass spectrometry

Genes (2):
RELA, NFKBIE
